Organism: Mus musculus
Source: MSigDB 2026.2.Mm, GO biological process

Members (46):
Map2k1, Apoc4, C1qtnf3, Apoa5, Nr1h4, Scarb1, Gckr, Pnpla8, Apoa1, Lipc, Med13, Gpihbp1, Apoc2, Osbpl11, Rora, Apoa4, Slco1a6, Apoe, Fbn1, Xbp1, Hnf4a, Mtln, Angptl3, Nr1h3, Adora1,
Fundc2, Angptl4, Gip, Sirt1, Ldah, Il18, Dgat2, Fitm2, Slc25a27, Apoc3, Lpl, Pnpla2, Angptl8, Sesn2, Fabp1, Bloc1s6, Apoc1, Osbpl8, Pla2g12b, Abcg5, Mia2

Gene set: GOBP_ACYLGLYCEROL_HOMEOSTASIS
acylglycerol homeostasis
Exact source: GO:0055090
